DDX21 K562
Homo sapiens, ENCODE eCLIP, as collected in the RBP Gene Set Collection v1.0

Content: genes whose RNA carries reproducible eCLIP peaks of the protein in the named cell line

Bound RNAs (52):
SNORD90 EOLA2-DT RPL37 CLTC FOXRED1 SNORA13 SEC31A SNORD14D SCARNA10 SNORD14C CSNK1D STRBP RPL39 ULK1 PTP4A3 ANKRD11 DAZAP1 TRIB3 SNORD28 SNORD36C TNKS TSLIG3B RC3H2 SCARNA9 SYNCRIP
IGFL2-AS1 SNORD14A MIR663AHG CEP295 FAM178B GMPR HSPA8 EPB41L4A-AS1 SNORA69 NCAPD2 UBAP2 DDX17 KMT2C SNORD14B THAP9-AS1 SNORD3B-1 SNORD121A STXBP3 RPL7A HNRNPM SNHG1 IER2 RPS13 NME4 GAS5
SNORD72 POM121
